Phenotype: resistance to chemicals: increased (quinine)
Species: Saccharomyces cerevisiae S288C
Database: Saccharomyces Genome Database phenotype annotations
Parent terms: is a resistance to chemicals: increased

Genes whose perturbation gives this phenotype (78):
- AAD3 (putative aryl-alcohol dehydrogenase): null, systematic mutation set, mutant is able to grow in the presence of 1.7 g/l quinine, while wild type does not grow PMID:21960436
- AGP1 (amino acid transporter AGP1): null, classical genetics PMID:19805573; null, systematic mutation set, mutant is able to grow in the presence of 1.7 g/l quinine, while wild type does not grow PMID:21960436
- BUD26 (Dubious open reading frame; unlikely to encode a functional protein, based on available experimental and comparative sequence data; not conserved in closely related Saccharomyces species; 1% of ORF overlaps the verified gene SNU56; diploid mutant displays a weak budding pattern phenotype in a systematic assay): null, systematic mutation set, mutant is able to grow in the presence of 1.7 g/l quinine, while wild type does not grow PMID:21960436
- CMC4 (Cmc4p): null, systematic mutation set, mutant is able to grow in the presence of 1.7 g/l quinine, while wild type does not grow PMID:21960436
- DAL80 (Dal80p): null, systematic mutation set, mutant is able to grow in the presence of 1.7 g/l quinine, while wild type does not grow PMID:21960436
- DOA1 (Doa1p): null, systematic mutation set, mutant is able to grow in the presence of 1.7 g/l quinine, while wild type does not grow PMID:21960436
- DTR1 (Dtr1p): misexpression, classical genetics PMID:12455697
- GAL4 (galactose-responsive transcription factor GAL4): null, classical genetics PMID:19805573
- HSV2 (phosphatidylinositol-3,5-bisphosphate binding protein HSV2): null, systematic mutation set, mutant is able to grow in the presence of 1.7 g/l quinine, while wild type does not grow PMID:21960436
- HXT1 (hexose transporter HXT1): null, classical genetics PMID:19805573
- HXT10 (hexose transporter HXT10): null, classical genetics PMID:19805573
- HXT2 (hexose transporter HXT2): null, classical genetics PMID:19805573
- HXT3 (hexose transporter HXT3): null, classical genetics PMID:19805573
- HXT4 (hexose transporter HXT4): null, classical genetics PMID:19805573
- HXT5 (hexose transporter HXT5): null, classical genetics PMID:19805573
- HXT8 (hexose transporter HXT8): null, classical genetics PMID:19805573
- LMO1 (Lmo1p): null, systematic mutation set, mutant is able to grow in the presence of 1.7 g/l quinine, while wild type does not grow PMID:21960436
- LSM1 (Lsm1p): null, systematic mutation set, mutant is able to grow in the presence of 1.7 g/l quinine, while wild type does not grow PMID:21960436
- MLP2 (Mlp2p): null, systematic mutation set, mutant is able to grow in the presence of 1.7 g/l quinine, while wild type does not grow PMID:21960436
- MMS2 (E2 ubiquitin-conjugating protein MMS2): null, systematic mutation set, mutant is able to grow in the presence of 1.7 g/l quinine, while wild type does not grow PMID:21960436
- MOG1 (Ran GTPase-binding protein MOG1): null, systematic mutation set, mutant is able to grow in the presence of 1.7 g/l quinine, while wild type does not grow PMID:21960436
- MRP7 (mitochondrial 54S ribosomal protein bL27m MRP7): null, systematic mutation set, mutant is able to grow in the presence of 1.7 g/l quinine, while wild type does not grow PMID:21960436
- MSF1 (phenylalanine--tRNA ligase): null, systematic mutation set, mutant is able to grow in the presence of 1.7 g/l quinine, while wild type does not grow PMID:21960436
- MTF1 (RNA polymerase specificity factor): null, systematic mutation set, mutant is able to grow in the presence of 1.7 g/l quinine, while wild type does not grow PMID:21960436
- MUB1 (MYND-type zinc finger protein MUB1): null, systematic mutation set, mutant is able to grow in the presence of 1.7 g/l quinine, while wild type does not grow PMID:21960436
- NRG2 (Nrg2p): null, classical genetics PMID:19805573
- NUT1 (Nut1p): null, systematic mutation set, mutant is able to grow in the presence of 1.7 g/l quinine, while wild type does not grow PMID:21960436
- PAT1 (deadenylation-dependent mRNA-decapping factor PAT1): null, systematic mutation set, mutant is able to grow in the presence of 1.7 g/l quinine, while wild type does not grow PMID:21960436
- PBI2 (Pbi2p): null, systematic mutation set, mutant is able to grow in the presence of 1.7 g/l quinine, while wild type does not grow PMID:21960436
- PHO4 (phosphate-sensing transcription factor PHO4): null, classical genetics PMID:19805573
- PHO84 (phosphate transporter PHO84): null, classical genetics PMID:19805573
- PIM1 (ATP-dependent Lon protease PIM1): null, systematic mutation set, mutant is able to grow in the presence of 1.7 g/l quinine, while wild type does not grow PMID:21960436
- PPM1 (leucine carboxy methyltransferase): null, systematic mutation set, mutant is able to grow in the presence of 1.7 g/l quinine, while wild type does not grow PMID:21960436
- RMD1 (Rmd1p): null, systematic mutation set, mutant is able to grow in the presence of 1.7 g/l quinine, while wild type does not grow PMID:21960436
- RPL16A (60S ribosomal protein uL13 RPL16A): null, systematic mutation set, mutant is able to grow in the presence of 1.7 g/l quinine, while wild type does not grow PMID:21960436
- RPL20B (60S ribosomal protein eL20 RPL20B): null, systematic mutation set, mutant is able to grow in the presence of 1.7 g/l quinine, while wild type does not grow PMID:21960436
- RPS11B (40S ribosomal protein uS17 RPS11B): null, systematic mutation set, mutant is able to grow in the presence of 1.7 g/l quinine, while wild type does not grow PMID:21960436
- RPS1B (40S ribosomal protein eS1 RPS1B): null, systematic mutation set, mutant is able to grow in the presence of 1.7 g/l quinine, while wild type does not grow PMID:21960436
- RPS23A (40S ribosomal protein uS12 RPS23A): null, systematic mutation set, mutant is able to grow in the presence of 1.7 g/l quinine, while wild type does not grow PMID:21960436
- RPS28B (40S ribosomal protein eS28 RPS28B): null, systematic mutation set, mutant is able to grow in the presence of 1.7 g/l quinine, while wild type does not grow PMID:21960436
- RPS30A (40S ribosomal protein eS30 RPS30A): null, systematic mutation set, mutant is able to grow in the presence of 1.7 g/l quinine, while wild type does not grow PMID:21960436
- RPS4A (40S ribosomal protein eS4 RPS4A): null, systematic mutation set, mutant is able to grow in the presence of 1.7 g/l quinine, while wild type does not grow PMID:21960436
- RPS6B (40S ribosomal protein eS6 RPS6B): null, systematic mutation set, mutant is able to grow in the presence of 1.7 g/l quinine, while wild type does not grow PMID:21960436
- RPS7A (40S ribosomal protein eS7 RPS7A): null, systematic mutation set, mutant is able to grow in the presence of 1.7 g/l quinine, while wild type does not grow PMID:21960436
- RSC2 (Rsc2p): null, systematic mutation set, mutant is able to grow in the presence of 1.7 g/l quinine, while wild type does not grow PMID:21960436
- SAP155 (Sap155p): null, systematic mutation set, mutant is able to grow in the presence of 1.7 g/l quinine, while wild type does not grow PMID:21960436
- SAP190 (Sap190p): null, systematic mutation set, mutant is able to grow in the presence of 1.7 g/l quinine, while wild type does not grow PMID:21960436
- SIP3 (Sip3p): null, systematic mutation set, mutant is able to grow in the presence of 1.7 g/l quinine, while wild type does not grow PMID:21960436
- SKS1 (putative serine/threonine protein kinase SKS1): null, classical genetics PMID:19805573
- SNF3 (glucose sensor): null, classical genetics PMID:19805573
- STP1 (Stp1p): null, classical genetics PMID:19805573
- TGL3 (bifunctional triglyceride lipase/lysophosphatidylethanolamine acyltransferase): null, systematic mutation set, mutant is able to grow in the presence of 1.7 g/l quinine, while wild type does not grow PMID:21960436
- THO2 (Tho2p): null, systematic mutation set, mutant is able to grow in the presence of 1.7 g/l quinine, while wild type does not grow PMID:21960436
- THP1 (Thp1p): null, systematic mutation set, mutant is able to grow in the presence of 1.7 g/l quinine, while wild type does not grow PMID:21960436
- TIM18 (Tim18p): null, systematic mutation set, mutant is able to grow in the presence of 1.7 g/l quinine, while wild type does not grow PMID:21960436
- TIP41 (Tip41p): null, systematic mutation set, mutant is able to grow in the presence of 1.7 g/l quinine, while wild type does not grow PMID:21960436
- UBC4 (E2 ubiquitin-conjugating protein UBC4): null, systematic mutation set, mutant is able to grow in the presence of 1.7 g/l quinine, while wild type does not grow PMID:21960436
- UBP6 (ubiquitin-specific protease UBP6): null, systematic mutation set, mutant is able to grow in the presence of 1.7 g/l quinine, while wild type does not grow PMID:21960436
- UBR2 (putative ubiquitin-protein ligase UBR2): null, systematic mutation set, mutant is able to grow in the presence of 1.7 g/l quinine, while wild type does not grow PMID:21960436
- VAM10 (Vam10p): null, systematic mutation set, mutant is able to grow in the presence of 1.7 g/l quinine, while wild type does not grow PMID:21960436
- VPS35 (retromer subunit VPS35): null, systematic mutation set, mutant is able to grow in the presence of 1.7 g/l quinine, while wild type does not grow PMID:21960436
- VPS5 (sorting nexin 1): null, systematic mutation set, mutant is able to grow in the presence of 1.7 g/l quinine, while wild type does not grow PMID:21960436
- VPS60 (Vps60p): null, systematic mutation set, mutant is able to grow in the presence of 1.7 g/l quinine, while wild type does not grow PMID:21960436
- VTS1 (Vts1p): null, systematic mutation set, mutant is able to grow in the presence of 1.7 g/l quinine, while wild type does not grow PMID:21960436
- YAP5 (Yap5p): null, classical genetics PMID:19805573
- YDL159W-A (uncharacterized protein): null, systematic mutation set, mutant is able to grow in the presence of 1.7 g/l quinine, while wild type does not grow PMID:21960436
- YDR194W-A (uncharacterized protein): null, systematic mutation set, mutant is able to grow in the presence of 1.7 g/l quinine, while wild type does not grow PMID:21960436
- YGL218W: null, systematic mutation set, mutant is able to grow in the presence of 1.7 g/l quinine, while wild type does not grow PMID:21960436
- YGR122W (uncharacterized protein): null, systematic mutation set, mutant is able to grow in the presence of 1.7 g/l quinine, while wild type does not grow PMID:21960436
- YJL077W-B (uncharacterized protein): null, systematic mutation set, mutant is able to grow in the presence of 1.7 g/l quinine, while wild type does not grow PMID:21960436
- YKL118W: null, systematic mutation set, mutant is able to grow in the presence of 1.7 g/l quinine, while wild type does not grow PMID:21960436
- YLL020C: null, systematic mutation set, mutant is able to grow in the presence of 1.7 g/l quinine, while wild type does not grow PMID:21960436
- YNL319W: null, systematic mutation set, mutant is able to grow in the presence of 1.7 g/l quinine, while wild type does not grow PMID:21960436
- YOL153C (pseudo): null, systematic mutation set, mutant is able to grow in the presence of 1.7 g/l quinine, while wild type does not grow PMID:21960436
- YOR379C: null, systematic mutation set, mutant is able to grow in the presence of 1.7 g/l quinine, while wild type does not grow PMID:21960436
- YPK1 (serine/threonine protein kinase YPK1): null, systematic mutation set, mutant is able to grow in the presence of 1.7 g/l quinine, while wild type does not grow PMID:21960436
- YSP2 (Ysp2p): null, systematic mutation set, mutant is able to grow in the presence of 1.7 g/l quinine, while wild type does not grow PMID:21960436
- YTA7 (chromatin segregase YTA7): null, systematic mutation set, mutant is able to grow in the presence of 1.7 g/l quinine, while wild type does not grow PMID:21960436
